Set: 16151515-TableS3
Species: Homo sapiens
Database: Harmonizome dataset GeneSigDB Published Gene Signatures
Study: PMID:16151515
Link: http://genesigdb.org/genesigdb/signaturedetail.jsp?signatureId=16151515-TableS3
Set type: PubMedID
Association: gene-PubMedID associations by PubMedID of publication reporting gene signature
Measurement: association by data aggregation

Genes (199):
CKAP4, PEAK1, CECR2, SGSM1, ITGB5, RESP18, TBC1D5, TFCP2L1, STK10, IL10RA, DERL1, FABP1, ALDH1B1, GM2A, SCN1B, MTHFD2, CCR9, PLAC8, RPL7, RNF149, PYCR1, BRCA1, RASGRP2, SMAP2, STAG1,
PPP1R18, PPDPF, CNN3, EGFL7, TXNDC11, PCBP2, CAMSAP2, POSTN, MRPS7, LPAR1, KDM2B, ASPN, H2AC4, GSN, HOXA9, TBC1D10C, KIFC1, CDT1, MPEG1, SDC1, PDGFA, MRPL37, S1PR3, SGK3, SV2A,
TCOF1, CCR5, MAN1A1, RAG2, OSBPL5, PTP4A1, IL1R1, TIMELESS, ACTB, SULT4A1, RASAL1, CEP164, FAM117A, PLEKHA6, PARP8, EMB, ST6GAL1, ARHGEF3, ARPP21, SYTL4, ARSB, FNBP4, CCL4, ACTN2, NUAK2,
SATB1, LIMS1, KMO, TMSB10, SLCO3A1, NCAPD2, PAQR5, ATP13A3, ECT2, EVI2A, ABHD17B, MARCKSL1, PTP4A3, CTR9, LAT2, CD34, SMARCC1, BAZ1A, GPR160, UBE2C, MAP4K4, IL1B, ODC1, CHDH, GALNT3,
NET1, CD52, MMP2, XPC, SLC52A1, GOLM1, RGS2, ARAP2, MEX3B, FRMD6, BASP1, DHRS3, EMP1, ZNF503, GRAMD1A, ARHGEF39, HAAO, MYO5A, NSUN2, HPSE, CPSF2, DTX4, GFRA1, PACC1, POMGNT2,
SORL1, SLC25A39, RNF141, NOTCH1, SLC26A11, DNAJB1, FOXP1, MGMT, ZFP36, RAD54B, TRA2B, CD69, CYRIB, CCND1, TROAP, BCDIN3D, GGTA1P, LCK, ANKRD6, SSBP2, PI16, PAN3, PRR5, ANXA3, MGAT1,
CST7, PDE7A, FOS, MSRB3, TMEM223, NFKBIZ, MACROH2A1, ARL4C, CCDC88C, DEDD2, CCL3, CD53, SOCS3, PHF14, GEM, ATP1B1, VLDLR, TF, DDX4, NSG2, IER5, MYC, MPHOSPH9, ST8SIA4, ALB,
PTGER2, COX6A2, HLA-DOB, BAIAP2, CAMK1D, MEF2D, RPS6KA2, RERE, CDV3, IGF2BP3, KIFC3, KIAA2013, ZNF445, IVNS1ABP, HMGA2, ANK1, TGFBR1, ATXN7L1, TRIM59, SNN, UNC93B1, UVRAG, NUP62, GPR171
